# stereocilium maintenance

Organism: Macaca mulatta
Source: Gene Ontology annotations
Aspect: biological process
Evidence codes: IBA biological aspect of ancestor; IEA electronic annotation

The organization process that preserves a stereocilium in a stable functional or structural state.

Genes annotated directly (1):
- TPRN (taperin): involved in, IBA; IEA

Identifier: GO:0120045
Parent terms: is a cellular component maintenance; is a inner ear receptor cell stereocilium organization
